UF010
Homo sapiens, Probes & Drugs

Targets (8):
- HDAC1 (histone deacetylase 1): biochemical pActivity 6.3
- HDAC3 (histone deacetylase 3): biochemical pActivity 6.97
- HDAC6 (histone deacetylase 6): biochemical pActivity 5.04
- HDAC11 (histone deacetylase 11): biochemical pActivity 4.35; cellular pActivity 4.35
- HDAC2 (histone deacetylase 2): biochemical pActivity 7.0; cellular pActivity 7.0
- NCOR2 (nuclear receptor corepressor 2): cellular pActivity 7.22
- HDAC10 (histone deacetylase 10): biochemical pActivity 4.82; cellular pActivity 4.82
- HDAC8 (histone deacetylase 8): biochemical pActivity 5.55; cellular pActivity 5.7
